negative regulation of detection of mechanical stimulus involved in sensory perception of touch
Rattus norvegicus, Gene Ontology annotations

Any process that stops, prevents or reduces the frequency, rate or extent of detection of mechanical stimulus involved in sensory perception of touch.

Identifier: GO:1905788
Synonyms: down regulation of detection of mechanical stimulus involved in sensory perception of touch; down regulation of perception of touch, detection of mechanical stimulus; down regulation of perception of touch, sensory detection of mechanical stimulus; down regulation of perception of touch, sensory transduction of mechanical stimulus; down regulation of sensory detection of mechanical stimulus during perception of touch; down regulation of sensory transduction of mechanical stimulus during perception of touch
Parent terms: is a negative regulation of nervous system process; is a negative regulation of response to external stimulus
Regulates: negatively regulates detection of mechanical stimulus involved in sensory perception of touch
Aspect: biological process
Evidence codes: IMP mutant phenotype

Genes annotated directly (1):
- Cacnb3 (calcium voltage-gated channel auxiliary subunit beta 3): involved in, IMP PMID:22187436
